microRNA set: Inflammation
Species: Homo sapiens
Database: miEAA, TAM Function precursor

microRNAs (112):
hsa-mir-199a-1, hsa-mir-132, hsa-mir-9-3, hsa-mir-133a-1, hsa-mir-205, hsa-mir-126, hsa-mir-100, hsa-mir-155, hsa-mir-34c, hsa-mir-146a, hsa-mir-7-2, hsa-mir-147a, hsa-mir-218-1, hsa-mir-150, hsa-mir-320b-2, hsa-mir-1224, hsa-mir-199b, hsa-mir-320a, hsa-mir-181a-1, hsa-mir-147b, hsa-mir-193b, hsa-mir-29a, hsa-mir-145, hsa-mir-199a-2, hsa-mir-9-1,
hsa-mir-342, hsa-mir-20b, hsa-mir-221, hsa-mir-105-1, hsa-mir-203b, hsa-let-7g, hsa-mir-19a, hsa-mir-105-2, hsa-mir-134, hsa-mir-194-1, hsa-mir-370, hsa-mir-30b, hsa-mir-98, hsa-mir-146b, hsa-mir-25, hsa-mir-125a, hsa-mir-320b-1, hsa-mir-182, hsa-mir-99b, hsa-mir-17, hsa-mir-20a, hsa-mir-101-1, hsa-mir-27a, hsa-mir-33b, hsa-mir-124-3,
hsa-mir-708, hsa-mir-33a, hsa-mir-210, hsa-mir-1-2, hsa-mir-181b-1, hsa-mir-27b, hsa-mir-138-2, hsa-mir-203a, hsa-mir-122, hsa-mir-181b-2, hsa-mir-181a-2, hsa-mir-22, hsa-mir-320e, hsa-mir-24-1, hsa-mir-148a, hsa-mir-143, hsa-mir-125b-2, hsa-mir-135a-1, hsa-mir-107, hsa-mir-206, hsa-mir-328, hsa-mir-584, hsa-mir-140, hsa-mir-137, hsa-mir-124-1,
hsa-mir-218-2, hsa-mir-335, hsa-mir-93, hsa-mir-124-2, hsa-mir-1-1, hsa-mir-135b, hsa-mir-222, hsa-mir-7-3, hsa-mir-424, hsa-let-7f-2, hsa-mir-141, hsa-mir-21, hsa-mir-101-2, hsa-mir-34a, hsa-mir-449b, hsa-mir-9-2, hsa-mir-194-2, hsa-mir-183, hsa-mir-125b-1, hsa-mir-449c, hsa-mir-7-1, hsa-mir-142, hsa-let-7d, hsa-mir-184, hsa-mir-24-2,
hsa-mir-455, hsa-mir-466, hsa-mir-130b, hsa-mir-144, hsa-mir-223, hsa-mir-138-1, hsa-mir-31, hsa-mir-188, hsa-mir-135a-2, hsa-mir-744, hsa-mir-133a-2, hsa-mir-192
